# beta-alanine biosynthetic process

Organism: Sus scrofa
Source: Gene Ontology annotations
Aspect: biological process
Evidence codes: IBA biological aspect of ancestor; IEA electronic annotation

The chemical reactions and pathways resulting in the formation of beta-alanine (3-aminopropanoic acid), an achiral amino acid and an isomer of alanine. It occurs free (e.g. in brain) and in combination (e.g. in pantothenate) but it is not a constituent of proteins.

Genes annotated directly (2):
- UPB1 (beta-ureidopropionase 1): involved in, IBA
- DPYD (dihydropyrimidine dehydrogenase): involved in, IEA

Identifier: GO:0019483
Synonyms: beta-alanine anabolism; beta-alanine biosynthesis; beta-alanine formation; beta-alanine synthesis
Parent terms: is a amino acid biosynthetic process; is a non-proteinogenic amino acid biosynthetic process
